signal transduction involved in mitotic g1 dna damage checkpoint
Homo sapiens, Harmonizome dataset GO Biological Process Annotations

A signal transduction process that contributes to a mitotic cell cycle G1/S transition DNA damage checkpoint. (Gene Ontology, GO_0072431)

Link: http://amigo.geneontology.org/amigo/term/GO:0072431
Set type: biological process
Association: gene-biological process associations from curated gene annotations
Measurement: association by literature curation

Genes (65):
- ATM (ATM serine/threonine kinase)
- CASP2 (caspase 2)
- CDK2 (cyclin dependent kinase 2)
- CDKN1A (cyclin dependent kinase inhibitor 1A)
- CDKN1B (cyclin dependent kinase inhibitor 1B)
- COP1 (COP1 E3 ubiquitin ligase)
- CRADD (CARD and death domain containing adaptor protein)
- GML (glycosylphosphatidylinositol anchored molecule like)
- GTSE1 (G2 and S-phase expressed 1)
- MDM2 (MDM2 proto-oncogene)
- MUC1 (mucin 1, cell surface associated)
- PIDD1 (p53-induced death domain protein 1)
- PML (PML nuclear body scaffold)
- PRKDC (protein kinase, DNA-activated, catalytic subunit)
- PSMA1 (proteasome 20S subunit alpha 1)
- PSMA2 (proteasome 20S subunit alpha 2)
- PSMA3 (proteasome 20S subunit alpha 3)
- PSMA4 (proteasome 20S subunit alpha 4)
- PSMA5 (proteasome 20S subunit alpha 5)
- PSMA6 (proteasome 20S subunit alpha 6)
- PSMA7 (proteasome 20S subunit alpha 7)
- PSMA8 (proteasome 20S subunit alpha 8)
- PSMB1 (proteasome 20S subunit beta 1)
- PSMB10 (proteasome 20S subunit beta 10)
- PSMB11 (proteasome subunit beta 11)
- PSMB2 (proteasome 20S subunit beta 2)
- PSMB3 (proteasome 20S subunit beta 3)
- PSMB4 (proteasome 20S subunit beta 4)
- PSMB5 (proteasome 20S subunit beta 5)
- PSMB6 (proteasome 20S subunit beta 6)
- PSMB7 (proteasome 20S subunit beta 7)
- PSMB8 (proteasome 20S subunit beta 8)
- PSMB9 (proteasome 20S subunit beta 9)
- PSMC1 (proteasome 26S subunit, ATPase 1)
- PSMC2 (proteasome 26S subunit, ATPase 2)
- PSMC3 (proteasome 26S subunit, ATPase 3)
- PSMC4 (proteasome 26S subunit, ATPase 4)
- PSMC5 (proteasome 26S subunit, ATPase 5)
- PSMC6 (proteasome 26S subunit, ATPase 6)
- PSMD1 (proteasome 26S subunit, non-ATPase 1)
- PSMD10 (proteasome 26S subunit, non-ATPase 10)
- PSMD11 (proteasome 26S subunit, non-ATPase 11)
- PSMD12 (proteasome 26S subunit, non-ATPase 12)
- PSMD13 (proteasome 26S subunit, non-ATPase 13)
- PSMD14 (proteasome 26S subunit, non-ATPase 14)
- PSMD2 (proteasome 26S subunit ubiquitin receptor, non-ATPase 2)
- PSMD3 (proteasome 26S subunit, non-ATPase 3)
- PSMD4 (proteasome 26S subunit ubiquitin receptor, non-ATPase 4)
- PSMD5 (proteasome 26S subunit, non-ATPase 5)
- PSMD6 (proteasome 26S subunit, non-ATPase 6)
- PSMD7 (proteasome 26S subunit, non-ATPase 7)
- PSMD8 (proteasome 26S subunit, non-ATPase 8)
- PSMD9 (proteasome 26S subunit, non-ATPase 9)
- PSME1 (proteasome activator subunit 1)
- PSME2 (proteasome activator subunit 2)
- PSME3 (proteasome activator subunit 3)
- PSME4 (proteasome activator subunit 4)
- PSMF1 (proteasome inhibitor subunit 1)
- RPS27A (ribosomal protein S27a)
- SOX4 (SRY-box transcription factor 4)
- TP53 (tumor protein p53)
- TRIAP1 (TP53 regulated inhibitor of apoptosis 1)
- UBA52 (ubiquitin A-52 residue ribosomal protein fusion product 1)
- UBB (ubiquitin B)
- UBC (ubiquitin C)
